Organism: Homo sapiens
Source: miEAA, NPInter mature

microRNAs (11):
hsa-miR-15b-5p hsa-miR-16-1-3p hsa-miR-139-3p hsa-miR-18a-3p hsa-miR-302b-3p hsa-miR-18b-5p hsa-miR-497-3p hsa-miR-424-5p hsa-miR-503-3p hsa-miR-532-3p hsa-miR-195-3p

microRNA set: NONHSAG036036
